Organism: Homo sapiens
Source: LncTarD

Positively regulated targets (2):
- COL6A3 (collagen type VI alpha 3 chain): Cholangiocarcinoma, ceRNA(miR-345-5p), cell proliferation(+);colony formation(+);cell invasion(+);apoptosis process(-); PMID 30876691
- P4HA2 (prolyl 4-hydroxylase subunit alpha 2): Hepatocellular carcinoma, ceRNA(let-7g), tumor growth(+);chemoresistance(+); PMID 31278071

Negatively regulated targets (1):
- miR-106b-5p: Osteosarcoma, sponge, cell proliferation(+);cell migration(+);cell invasion(+);epithelial to mesenchymal transition(+); PMID 32248969

Regulator (lncRNA or gene): LMCD1-AS1 (LMCD1 antisense RNA 1)
